VENTX (VENT homeobox)
Homo sapiens, ChEA3, ARCHS4 co-expression library

Content: the 300 genes whose expression follows the factor's most closely across public RNA-seq samples

Co-expressed genes (300):
C5AR2, CA5A, TCF23, ZBTB8B, NLRP12, FAM221A, HCAR1, TSLIG3C, ZNF793, NANOG, ZNF713, NPFFR1, ZNF774, ZNF556, MORN3, SLC24A4, GTF2IRD2, ZNF716, TMEM266, IZUMO2, TRIM73, NMNAT1, NUGGC, PKD1L2, ADGRD2,
ZNF674, SLC11A1, SLC26A8, MOGAT3, OR7D2, SCIMP, PPP5D1P, HDLBP, GANAB, AP4S1, PSPN, KCTD19, DAND5, ZNF99, MRPS17P1, KIR3DX1, CNR2, ZBTB8A, CATSPERG, ATP1A4, PDZD7, PCDHGA6, EIF4G1, FCAR, KIF6,
NFE2L1, TLCD2, ZNF665, SH2D3A, MEFV, P2RX5-TAX1BP3, PCDHB1, ZNF891, PDE11A, TSPAN10, SIGLEC8, TRIM72, PRR19, MCF2L2, ZNF70, TMEM105, LILRA2, RAD23B, SEC61A1, CLN3, SLC52A1, MPV17L, CLEC7A, FAM168B, CCDC200,
ZNF506, RILPL1, FOXL2NB, OLA1P2, HDGF, RPS6KA5, BLTP2, DMC1, ZNF90P3, PDCD6IPP2, CEACAM22P, LRRC59, TMEM52B, U2AF2, ACOT11, METTL21A, ZNF554, TCEANC2, DAPK2, ZNF8, ZNF664, RBM22P2, BCAS4, USP5, CATIP,
BNIP3P37, CABP4, ZNF383, CYP27C1, GEMIN6, E2F3P2, IL12RB1, LHFPL5, CDC42BPB, LINC02210, ZBTB3, PTGES3L, HINFP, LRRC57, CCNB3P1, AMD1P4, OLA1P3, STMND1, PRPF19, ZNF500, ZNF850, USHBP1, LRRC36, PDE4C, PKM,
SLC25A16, P4HB, SLC35E3, RHBG, F2RL3, SLC36A2, CCDC122, OPA3, GLB1L3, KCNG4, LRRC74B, POLN, MAS1, SLC25A45, ZNF843, TMEM213, CSF2RA, PEX26, SIGLEC10, PGBD4, INGX, CFAP92, ZNF26, GTF2IP7, ACOXL,
TFAP4, ZNF785, ANKRD52, AP2B1, ASB18, PLEKHD1, IPO7, ZNF396, PLA2G4C, ACBD7, ZNF382, PCDHA4, ZSWIM1, ELOCP4, SLC39A7, IGHD1-1, IGHD1-14, IGHD1-20, IGHD1-26, IGHD1-7, IGHD1OR15-1A, IGHD1OR15-1B, IGHD2-21, IGHD4-11, IGHD4-17,
IGHD4-23, IGHD4-4, IGHD4OR15-4A, IGHD4OR15-4B, IGHD5-12, IGHD5-18, IGHD5-24, IGHD5-5, IGHD5OR15-5A, IGHD5OR15-5B, IGHD6-13, IGHD6-19, IGHD6-25, IGHD6-6, IGHD7-27, IGHVIII-22-2, TRBD1, TRDD1, TRDD2, TRDD3, NMTRS-TGA3-1, TRIM60P10Y, TMEM192, ELOCP13, OPRD1,
SPIRE2, NOP9, CRPPA, XKR9, SLC14A2, IGHD3OR15-3A, IGHD3OR15-3B, TSPY21P, HERC2P5, PRRC2A, RASGRP4, ZNF431, HERC2P8, KRTAP5-14P, FAM227A, FAAP24, CANX, YWHAEP2, ASPA, ATP1A1, SGK3, SPATA6L, ZNF969P, MTND4P30, WTIP,
MTND3P3, TSPY16P, FBXO48, LILRA5, RPS6P20, MS4A10, GABPB2, CLTC, IGHD2OR15-2A, IGHD2OR15-2B, BCL2L14, SZRD1, UQCRHL, SLC9A4, MARCKSL1P2, ZNF844, GCN1, APH1A, PXMP4, PCDHGA8, ELOCP9, PKD2L2, TERB1, HMGB1P8, HYKK,
RNFT2, KRT42P, PCBD2, HNRNPA1P40, SMIM31, LAIR1, MANSC1, SREBF2, CDY8P, EIF4H, STPG1, SND1, CARD14, WFDC1, GALR1, TRAF7, ABHD1, RASGRP3, SPACA6, CFAP74, LRRD1, ZNF321P, PCDHA9, POU5F2, RDH13,
ARHGAP35, ZNF829, MGAT4B, GTF3C1, EFCAB12, LCTL, NCMAP, ACTN4, GPR82, PRAM1, ZDHHC24, TAF8, CCL16, ZNF726, TAOK2, NEK5, SLC16A10, ADAMTS4, TMPRSS11BNL, PRXL2C, MRLN, MAP3K15, ZNF835, ZNF385C, RGPD5
